# feminization of XX and XO animals

Organism: Caenorhabditis elegans
Source: WormBase phenotype annotations

Both hermaphrodites and males develop into fertile females.

Genes whose perturbation gives this phenotype (11):
- fbf-1 (Fem-3 mRNA-binding factor 1): (RNAi) WBPaper00026645
- fbf-2 (Fem-3 mRNA-binding factor 2): (RNAi) WBPaper00026645
- fem-1 (Sex-determining protein fem-1): (allele) WBPaper00000724; (allele) WBPaper00000922; (RNAi) WBPaper00004597; 2 more
- fem-2 (Protein phosphatase fem-2): (allele) WBPaper00000922; (RNAi) WBPaper00005084
- fem-3 (Sex-determination protein fem-3): (allele) WBPaper00000922
- fog-1 (RRM domain-containing protein): (allele) WB:WBVar00144428; (allele) WB:WBVar00241048; (RNAi) WBPaper00026645
- fog-3 (Anti-proliferative protein domain-containing protein): (RNAi) WBPaper00025000
- gld-1 (Female germline-specific tumor suppressor gld-1): (RNAi) WBPaper00025000
- nos-3 (Nanos-type domain-containing protein): (RNAi) WBPaper00026645
- tra-1 (Sex-determining transformer protein 1): (allele) WBPaper00000922; (allele) WB:WBVar00144118
- Y48A6C.12: (allele) WBPaper00000922; (allele) WB:WBVar00144118

Further genes annotated to more specific terms (15):
- let-513
- rpn-10 (26S proteasome non-ATPase regulatory subunit 4)
- sel-10 (F-box/WD repeat-containing protein sel-10)
- laf-1 (ATP-dependent RNA helicase laf-1)
- oops-1 (OOcyte Partner of Spe-11 (oops-1))
- vps-33.2 (Vacuolar protein sorting-associated protein 33B)
- vbh-1 (RNA helicase)
- ufd-2 (Ubiquitin conjugation factor E4 ufd-2)
- lin-45 (Raf homolog serine/threonine-protein kinase)
- sog-10
- mpk-1 (Mitogen-activated protein kinase mpk-1)
- fog-2 (F-box domain-containing protein)
- gld-3 (Defective in germ line development protein 3)
- tra-2 (Sex-determining transformer protein 2)
- egl-32

Identifier: WBPhenotype:0000687
Parent terms: is a postembryonic development variant; is a reproductive system development variant; is a sex determination variant
Child terms with annotated genes: feminization of germline (21)
